# NONHSAG044150

Organism: Homo sapiens
Source: miEAA, NPInter precursor

microRNAs (3):
- hsa-mir-181c
- hsa-mir-181d
- hsa-mir-448
